# PMC4389579 F1

Organism: Homo sapiens
Source: Enrichr library PFOCR Pathways 2023
Set type: genes read from a pathway figure of a published paper
Resource: https://pfocr.wikipathways.org/

Genes (10):
- VCAM1 (vascular cell adhesion molecule 1)
- TH (tyrosine hydroxylase)
- ACE (angiotensin I converting enzyme)
- MIF (macrophage migration inhibitory factor)
- IGF1 (insulin like growth factor 1)
- NES (nestin)
- TRF
- TF (transferrin)
- MPO (myeloperoxidase)
- NLRP3 (NLR family pyrin domain containing 3)

Study: PMC4389579
